GO term: cytoplasmic translational termination
Species: Candida albicans SC5314
Database: Gene Ontology annotations
Description: The process resulting in the release of a polypeptide chain from the ribosome in the cytoplasm, usually in response to a termination codon.
Identifier: GO:0002184
Parent terms: is a translational termination; part of cytoplasmic translation
Aspect: biological process
Evidence codes: IBA biological aspect of ancestor; IEA electronic annotation

Genes annotated directly (2):
- SUP35 (translation termination factor GTPase eRF3): acts upstream of or within, IEA
- ERF1 (translation termination factor eRF1): acts upstream of or within, IEA | involved in, IBA
